Relations of Homo sapiens ZFP36L1 in curated interaction databases, through Pathway Commons

ZFP36L1 interacts with ACD (IntAct/BioGRID) [PMID 21044950]; AGO2 (IntAct) [PMID 36931259]; AKT1 (BioGRID) [PMID 17030608]; ALDH18A1 (IntAct) [PMID 36931259]; ATAD3A (IntAct) [PMID 36931259]; ATXN2 (IntAct) [PMID 36931259]; BAP1 (BioGRID) [PMID 32509391]; BMI1 (IntAct) [PMID 34316702]; CDK5RAP2 (IntAct) [PMID 36931259]; CEP85 (IntAct) [PMID 36931259]; CNOT1 (IntAct) [PMID 36931259]; CNOT10 (IntAct) [PMID 36931259]; CNOT2 (IntAct) [PMID 36931259]; CNOT6 (BioGRID) [PMID 18326031]; CSN1S1 (IntAct) [PMID 36931259]; CSNK1A1 (IntAct) [PMID 36931259]; CTTN (BIND) [PMID 15064355]; DCAF4 (BioGRID) [PMID 37689310]; DCP2 (BioGRID) [PMID 18326031]; DECR1 (BioGRID) [PMID 33961781]; E2F1 (BIND) [PMID 12808131]; EDC3 (IntAct) [PMID 36931259]; EGLN3 (BioGRID) [PMID 26972000]; EIF4ENIF1 (IntAct) [PMID 36931259]; ELAVL1 (BioGRID) [PMID 19322201].
ZFP36L1 interacts with ETFB (IntAct) [PMID 36931259]; EXOSC2 (BioGRID) [PMID 18326031]; FUBP3 (IntAct) [PMID 36931259]; HIF1AN (BioGRID) [PMID 26972000]; HLA-B (BIND) [PMID 14555655]; HSPA9 (IntAct) [PMID 36931259]; IGF2BP1 (IntAct) [PMID 36931259]; IMMT (IntAct) [PMID 36931259]; KLHL23 (BioGRID) [PMID 33961781]; LRPPRC (IntAct) [PMID 36931259]; MAGED2 (IntAct) [PMID 36931259]; MAPK14 (IntAct/BioGRID/HPRD) [PMID 16189514, 17030608]; MAPKAPK2 (BioGRID) [PMID 17030608, 18326031]; MTHFD1L (IntAct) [PMID 36931259]; PAFAH1B2 (IntAct/BioGRID/HPRD) [PMID 16169070]; POT1 (IntAct/BioGRID) [PMID 21044950]; PRNP (BioGRID) [PMID 36543142]; PRRC2A (IntAct) [PMID 36931259]; PUM1 (IntAct) [PMID 36931259]; RBM4B (IntAct) [PMID 36931259]; RBM8A (BioGRID) [PMID 19417104]; SDHA (IntAct) [PMID 36931259]; SF1 (IntAct) [PMID 26420826]; SFN (IntAct/BioGRID) [PMID 36931259]; SMG7 (IntAct) [PMID 36931259].
ZFP36L1 interacts with TAF1 (BIND) [PMID 12808131]; TERF1 (IntAct/BioGRID) [PMID 21044950]; TFAP2C (IntAct) [PMID 24835590]; TINF2 (IntAct/BioGRID) [PMID 21044950]; TNRC6A (IntAct) [PMID 36931259]; TNRC6B (IntAct) [PMID 36931259]; UPF1 (IntAct) [PMID 36931259]; XPO1 (BioGRID) [PMID 26673895]; YTHDF1 (IntAct) [PMID 36931259]; YTHDF2 (IntAct) [PMID 36931259]; YTHDF3 (IntAct) [PMID 36931259]; YWHAB (BioGRID) [PMID 17030608]; YWHAE (BioGRID) [PMID 35271311]; YWHAG (IntAct/BioGRID) [PMID 36931259]; YWHAH (IntAct/BioGRID) [PMID 36931259]; YWHAQ (IntAct/BioGRID) [PMID 36931259]; YWHAZ (IntAct/BioGRID) [PMID 15538381, 35271311]; ZFP36L2 (BIND) [PMID 14981510].
ZFP36L1 is in a complex with HNRNPD (CORUM) [PMID 22203679].